GO term: negative regulation of pre-miRNA processing
Species: Gallus gallus
Database: Gene Ontology annotations
Description: Any process that stops, prevents or reduces the frequency, rate or extent of pre-microRNA processing.
Identifier: GO:2000632
Synonyms: negative regulation of miRNA maturation; negative regulation of pre-microRNA processing
Parent terms: is a negative regulation of miRNA processing; is a regulation of pre-miRNA processing
Regulates: negatively regulates pre-miRNA processing
Aspect: biological process
Evidence codes: IBA biological aspect of ancestor; IEA electronic annotation

Genes annotated directly (2):
- BCDIN3D (BCDIN3 domain containing RNA methyltransferase): involved in, IBA; IEA
- LIN28A (lin-28 homolog A): involved in, IEA
